Organism: Homo sapiens
Source: SignatureDB (Staudt laboratory)

Genes (163):
AANAT, AASS, ADAR, AKAP12, ALDH1B1, ALX3, ARPC5L, ASS1, ATP10A, AXL, AZI2, BICD1, C3, C8orf33, PLGRKT, CASP1, CASP3, CASP7, CCDC25, CCDC50, CCL19, CCL5, CCL8, CCRL2, CD86, CDC25A, CEP350, CFB, CHD1, CLIC4, CMPK2, CNTNAP5, CPNE3, CRIM1, CST7, CXCL10, CXCL11, CXCL9, DAXX, DBNL, DCK, DDX4, DHX36, DHX58, DUSP8, EDF1, EFS, EIF2AK2, ELN, EML2, ETNK1, TENT5C, FOXB1, FSCN3, CMTR1, GBP2, GBP4, GBP6, GLRX3, GNA13, GNB4, GVINP1, HLA-B, HLA-DOA, HSPA1B, HSPA4L, IFI35, IFIH1, IFIT1B, IFIT2, IFIT3, IL15, IL15RA, IL22, IL7, IRF7, IRGM, ISG15, ISG20, CLUH, KLRA1P, KLRC4, KLRG2, KPNA3, LAMC2, LGALS9, LHX2, LHX4, LRRK2, MAN1A2, MAP2K1, MARCKSL1, MAX, MELK, MGAT3, MITD1, MNS1, MOBP, MOV10, MTDH, MUC5B, MX1, MXD1, MYO10, NKD2, NOS2, NUMA1, P2RY13, PARP9, PDSS2, PELI1, PLN, PML, PNP, POU3F1, PRKCE, PROCR, PSMB10, PSMB9, RCVRN, RNF114, RSAD2, RTP4, SAMHD1, SERPINB9, SIX4, SLC6A4, SLC7A8, SLCO3A1, SLFN11, SLPI, SOX13, SPPL2A, SSBP2, STAT1, STAT2, STK39, STXBP3, SUGT1, TAP1, TAP2, TBC1D9, TCF4, TFAP2A, THBS4, TIMELESS, TJP1, TLK2, TLR3, TM2D1, TNFSF10, TPST1, TRIM21, TRIM5, TSC22D1, UBA7, UBD, UBE2L6, VCAN, ZBP1, ZEB1, ZNF276, ZWILCH

Gene list: IRF3 TARGET GENE
